Set: pkc
Species: Homo sapiens
Database: Harmonizome dataset GeneRIF Biological Term Annotations
Set type: biological term
Association: gene-biological term associations from literature-supported statements describing functions of genes
Measurement: association by literature curation

Genes (353):
TNF CHRM3 MYH9 SLC6A12 MAPK1 SH2D1A CLEC2D SOD3 MSH6 RALA PTGIR GRM1 FOXO3 PNPLA2 AKT1 DIABLO ADORA2B ADCY2 ORAI1 FGF14 KDR MMP13 PLIN3 EP300 FOXP3
GCG CFTR PHLPP2 PRKD2 P2RX3 GRN PDLIM7 MYH10 F2R SP3 RPLP2 CHRM1 WNT5A IGF1R PTN STAT1 MDM2 BIRC3 SLC6A2 CACNA1B NCF2 PRKCE MUC1 CTNNB1 TP53
MUC5AC RXRA APOB HDAC7 AKT2 PDGFRB CASP2 CD44 CXCR4 CDKN1A TNNI3 PHLPP1 SLC24A2 GRIA1 P2RX7 ASIC2 EGFR LPAR3 KIT PEA15 OPRD1 FBXW7 KLF6 F2RL3 F7
KAT2B CCL22 ICAM1 NPHS1 PLAAT3 SP1 CCL15 DRD2 PAK1 PRKCI CALM1 CD55 NOS3 P2RY1 PLD2 HSPB1 CREB1 TRPV5 PTK2B BCL10 TOP2B TLR5 HCAR3 CDC42 BIRC5
PLAT NT5E PLEC MARCKS DDIT3 RHOA PDPK1 PPP1R14D KCNK3 SLC7A1 AGER PRKD1 ERBB2 SLC9A1 SLC7A3 ZEB1 TLR2 AGTR1 RFFL ARHGDIA BCL2L1 ATP8B1 MCTS1 RHOB GRK2
PRKCG PRKCQ INPPL1 HSP90AA2P KRAS NOS2 MAP1LC3A ROCK2 ESR1 CAV3 GP6 HIF1A IFNG DGKA CLDN4 WEE1 MMP1 ANO1 S1PR1 GRM4 EDN1 ATF2 ETV5 ATP2A1 LEP
NRG1 BCL2 IRS2 CDK2 PIK3CA F2 MMP11 MAPK8 PKP2 MAPK3 PIK3CG RAB11FIP1 SLC9A3 FGFR1 TNFSF15 RAPGEF3 GRIN1 CHRNA4 PRRT2 GNA11 DEFB4A RACK1 GPHN IL6 PRKACA
ITGB1 ROCK1 BID BGN MITF CDH1 SLC22A6 GLRB NEWENTRY JUN RAC2 IL23A HCRTR1 CYBB MSX2 DLG4 POLH ANXA2 GORAB CCL2 PRKCA FOS GRIN2B BRAF IL1B
HAL AKAP7 KCNQ1 LDB3 CRH FLI1 HBEGF CNP MTOR DGKE CELF1 MAPK14 RPS6KA1 RHOC SCN8A SLCO1A2 RAC1 NR4A1 LINC01963 ANXA1 HBG1 SLC2A2 EGR1 CASP3 HMOX1
PRKCB MMP2 PRKCH PIBF1 TRAF2 CEACAM1 KCNH2 GNAQ JUND GCLC TRPC3 ABCA1 MYC CYSLTR1 CTNND1 P2RY12 OCLN PIK3R1 MERTK CR2 EZR GSK3B SH3BP2 APOA1 SLC12A2
SFTPA1 DGKQ PEBP1 NFKB1 NCEH1 CD244 PTGS2 CCN2 VEGFA CDC37 PRKCZ CRP APEX1 NFE2L2 AGT MMP9 SERPINE1 RASSF1 ASIC1 GRIK2 SLC5A6 MPL ADAM17 ANGPT2 PRKD3
MAPK9 APP GSN EIF6 SLC4A4 DRD1 KCNJ1 NUDT6 PLIN1 AKAP5 GNAI1 PRKG1 MSH2 VCAM1 TRPV4 ARRB2 FAS GJA1 TTN TRIM41 CCND1 MCM7 BAX STAT3 EGF
IL6ST PRKCD GCM1 CACNA1D CXCL12 LACRT CD40LG PLD1 ECE1 TJP1 CASR MIF FCGR3A TGFBI REN NR1H4 CYP24A1 SLC6A3 APOE HRAS HSPA1A YWHAZ SCNN1A FGF2 DGKZ
KIR3DL1 SOD2 B4GALT1 FLNB AKAP12 RASGRP3 AQP4 RELA MGAT3 TFAP2A SLC22A9 ELANE SCN9A VASP KCNJ13 CD69 MET PARD3 PLAU BRS3 PDLIM5 NFKBIA FSCN1 CXCL8 BDKRB2
BLVRA PTGFR IL10
